# placental microvascular endothelial cell, placenta full term

Organism: Homo sapiens
Source: Human Reference Atlas ASCT+B tables
Organ: placenta full term
References: PMID:8804361; doi:10.1155/2021/6662201; doi:10.1093/humrep/dem265; doi:10.1290/1071-2690(2001)037<0408:IOECFH>2.0.CO;2; doi:10.1093/oxfordjournals.humrep.a136040

Gene markers (5):
- ESR2 (estrogen receptor 2)
- MCAM (melanoma cell adhesion molecule)
- RARA (retinoic acid receptor alpha)
- RXRA (retinoid X receptor alpha)
- VWF (von Willebrand factor)

Located in: villous capillary
